Organism: Saccharomyces cerevisiae S288C
Source: Gene Ontology annotations
Aspect: biological process
Evidence codes: IBA biological aspect of ancestor; IMP mutant phenotype

Genes annotated directly (2):
- BUD27 (prefoldin-like protein): involved in, IMP PMID:23459708; IBA
- GIM5 (Gim5p): involved in, IBA

GO term: RNA polymerase I assembly
The aggregation, arrangement and bonding together of a set of components to form the eukaryotic RNA polymerase I complex.
Identifier: GO:1990113
Synonyms: DNA-directed RNA polymerase I complex assembly; RNA Polymerase I complex assembly
Parent terms: is a protein-containing complex assembly
